TG(20:4(8Z,11Z,14Z,17Z)/20:5(5Z,8Z,11Z,14Z,17Z)/20:4(8Z,11Z,14Z,17Z))
Homo sapiens, Harmonizome dataset HMDB Metabolites of Enzymes

Link: http://www.hmdb.ca/metabolites/HMDB55666
Set type: metabolite
Association: protein-metabolite associations by manual literature curation
Measurement: association by literature curation

Genes (34):
APOA4, MOGAT1, LIPC, APOE, P4HB, PNLIPRP2, CETP, APOC3, DGAT2, LIPA, CD36, PNLIP, PNPLA3, CEL, MTTP, SLC27A1, LIPG, PLB1, CPT1A, MOGAT3, MGLL, CPT2, CPT1B, APOB, LPL,
APOA1, LIPE, DGAT1, CES1, PNPLA4, APOA5, LIPF, PNLIPRP1, MOGAT2
